developmental and epileptic encephalopathy 6B
Homo sapiens, Alliance of Genome Resources disease annotations

A developmental and epileptic encephalopathy characterized by early-infantile seizure onset, profoundly impaired intellectual development, and a hyperkinetic movement disorder that has material basis in heterozygous mutation in the SCN1A gene on chromosome 2q24.

Identifier: DOID:0070379
Synonyms: DEE6B; developmental and epileptic encephalopathy 6B, non-Dravet
Parent terms: is a autosomal dominant disease; is a developmental and epileptic encephalopathy
Evidence codes: IAGP association of genotype and phenotype

Associated genes (1):
- SCN1A (sodium voltage-gated channel alpha subunit 1): implicated, IAGP
